# hsa-miR-1296-5p

Organism: Homo sapiens
Source: DIANA-TarBase v9

Targets supported by CLASH (4):
- PRKAR1A (protein kinase cAMP-dependent type I regulatory subunit alpha)
- DLX2 (distal-less homeobox 2)
- PNP (purine nucleoside phosphorylase)
- RPS9 (ribosomal protein S9)

Targets supported by CLASH, PAR-CLIP (3):
- DAP3 (death associated protein 3)
- KRT18 (keratin 18)
- SHISA5 (shisa family member 5)

Targets supported by Chimeric fragments (10):
- LMAN1 (lectin, mannose binding 1)
- BIRC5 (baculoviral IAP repeat containing 5)
- WDHD1 (WD repeat and HMG-box DNA binding protein 1)
- ZC3H4 (zinc finger CCCH-type containing 4)
- ZNF264 (zinc finger protein 264)
- SF3B2 (splicing factor 3b subunit 2)
- ZNF148 (zinc finger protein 148)
- OGT (O-linked N-acetylglucosamine (GlcNAc) transferase)
- SFPQ (splicing factor proline and glutamine rich)
- SRSF11 (serine and arginine rich splicing factor 11)

Targets supported by Chimeric fragments, HITS-CLIP (2):
- RRP1B (ribosomal RNA processing 1B)
- ZNF507 (zinc finger protein 507)

Targets supported by Chimeric fragments, HITS-CLIP, qCLASH (2):
PPP1R12A, HEATR6

Targets supported by Chimeric fragments, PAR-CLIP (2):
- VCAN (versican)
- ZMIZ1 (zinc finger MIZ-type containing 1)

Targets supported by HITS-CLIP (293):
PRKAR2B ARHGEF3 NOTCH2 SP3 LIG3 HABP4 SLITRK2 BSN TRIOBP SENP6 FAM53B COX5A ENSG00000258539 HSPH1 PCDH11Y MYL6B NRAS TNR EIF4ENIF1 FLNB CCNL2 SHOC2 ZBTB11 KLC2 TCF4
TRIM71 GAS6 GRM7 GRIK3 HIP1R KLF2 MSANTD2 RAP2C ARL6IP4 GPR27 ANKRD36C NFASC HNRNPF SMARCA4 OSBPL1A RSBN1L VPS35L ADCY9 CUL3 XPR1 EIF4A1 BRWD3 RTKN ZNF462 CLSTN3
SLC45A1 PHF24 PSMD9 SERTAD3 PLP1 ENSG00000258064 IPO9 NEK9 TMEM161A P4HA1 C8orf34 HSPA4 CEP126 ZNF512 HERC1 GPC1 PPP1R37 CNNM3 FRYL MED10 BICC1 ATAT1 FBXO30 IARS1 DNM1
MAGT1 WDR74 SLC25A33 ATF2 DNMBP STAMBPL1 SLC38A2 BICD1 TPP2 TNXB ENSG00000257921 LRP1 ARL8A NUP205 FBXL16 FBXL20 PRRC2C H4C3 B3GALNT2 FLAD1 IVD SLC16A1 NUP133 IBTK GFM1
MOSPD2 EAPP ANKFY1 MDN1 NAP1L2 CYP2R1 AMBRA1 CGNL1 KRT7 PHACTR1 CAD SNX21 ATP2C1 TEX30 NFKB1 SYNDIG1 ITGA9 RNF2 VAMP2 IFT38 FEM1B BTBD1 KMT5B SGSM2 PSKH1
ILF2 DUS2 MKX CHID1 TTN ZNF317 TMX2-CTNND1 ATP1A3 SLC23A2 PGGT1B BMPER ENSG00000256500 HMBS LRRC45 PTBP2 DCLK1 VWF PSMD7 GNL2 SEZ6L RBBP4 CDYL2 EIF2S1 GOLIM4 GRPEL2
CHMP1A HECTD4 DGCR8 MYO6 DHRS7B TRIM45 FAABTP PDE1A TAOK2 ACTN2 PTK2B AMPD2 ETS1 CAPZA1 CLASP2 EHMT2 CTNNA2 GRAMD1B CTBP2 PCDH11X APPBP2 TOP2B ELOVL4 SORL1 FNIP1
ARIH1 KYNU ENSG00000285505 RAD17 DNAJC6 DHX40 HSPB7 PPFIA4 SLC1A4 ITGA5 NCOA5 CHD7 MPHOSPH10 DCUN1D3 RORB EXOC5 ZFYVE9 LZTS3 ATP2B4 CREB3L1 PRAG1 DLG2 CTSA EAF1 KLF7
JADE1 HEBP1 HSPD1 LRBA DYNC1I1 GFPT1 MAGED2 SUOX THUMPD1 ENSG00000285245 NUP98 BCAR3 RMDN3 SHANK3 LUZP1 PAK5 PACS1 PPIF HERC3 HSD17B10 CFAP70 CAMSAP2 PHF5A HS6ST2 MAP1A
TRIM37 H1-5 KCNK10 YY1 USP36 TTC7B VAT1L PPP2R1B NCKIPSD SPPL2B CANX CACNG5 EMC9 IBA57 RO60 UBXN10 ATP6V1A PTPRZ1 SFXN3 SLC19A2 BCL2L2 PSMD1 IQCB1 PICALM EPHB2
TRIM23 SNTA1 NAA25 KPNB1 BCL9 NSA2 XYLT1 ZBTB42 SYNRG TMEM208 CIT IRF2BP2 TMEM127 STX4 BRAF GSPT2 CHD9 SLC7A11 AMOT CP PNMA5 M6PR PLXNA2 IL17RE PPFIA1
CLCC1 HIVEP2 SZT2 FOXM1 PABPC4 XPOT SNCAIP WASHC4 INPP4A GAB1 SLITRK3 LRP12 CC2D1B ENSG00000258465 TMEM11 LMNB1 HDAC1 GRIK1

Targets supported by HITS-CLIP, PAR-CLIP (78):
ANKRD11, PRRC2A, DHX15, BMP4, DSP, CTNND1, TRRAP, CMIP, EI24, DCP1A, UBQLN2, TBC1D14, THBS1, MADD, HUWE1, KPNA1, LAMP1, RNF26, SH3BP4, CNOT1, TMEM59, PCDH1, AQR, CSNK2A3, RBM23,
KMT2A, NBEA, ARHGAP1, TMEM41B, FBXO11, DCAF8, CPSF6, ZNF142, IPO5, UBE2C, DCBLD2, DST, TSPAN14, DNM1L, PPP1R11, DYNC1H1, EIF3A, MACF1, RALGDS, GPS1, CKAP5, ZMYM2, RNF40, SPTAN1, GNL1,
HNRNPH1, PAK2, ACTR2, ABCA2, ADGRL1, GTF2E2, MYL6, KAT6A, FAM120A, CCT4, RAF1, STT3B, AFG3L2, HNRNPM, UBR4, ZBTB20, HYOU1, KLHL11, MPV17, ABCC10, ZNF609, STAT1, BAZ2A, FAT1, SUPT16H,
GOLGA3, ARL8B, FOXK2

Targets supported by HITS-CLIP, PAR-CLIP, qCLASH (3):
ABL2, FLNC, MAZ

Targets supported by HITS-CLIP, qCLASH (8):
RASA1, ACTN1, COPG1, CENPB, JUND, RPS3, SENP3-EIF4A1, PDIA4

Targets supported by PAR-CLIP (1051):
G6PC3, SAMD1, ZNF407, SLC6A8, PHF8, AKIRIN1, KDM5C, RAB25, GUCD1, SCNN1A, TET3, BAG6, NCAPG2, UBA1, MIDEAS, EPRS1, RPL15, TTLL5, BBC3, ZMYM4, RPL4, CDV3, SLC17A5, KIFBP, KIAA2013,
PMPCA, MARS2, MYDGF, MYO9B, DUSP4, PNN, TOPBP1, XRCC6, IST1, YWHAH, MCMBP, STK25, RPS14, FASTKD4, GPANK1, RAP1GAP2, ZNF414, ALDH3B1, PUM1, RFX1, REV3L, PBX2, PRKRIP1, YME1L1, PPT1,
GLG1, NIPSNAP1, SBF1, SIAH1, NECTIN1, FER, KIRREL1, PPP6R3, SEC23IP, MTPAP, CDC42EP1, NOM1, JADE2, MAP3K11, MTSS2, POGLUT1, PHLPP1, SMAD4, MAP7D1, TSC2, SP1, NUFIP2, VPS35, SOX13, ZFP36L2,
SLC1A5, GOT2, CEP170B, SLC6A6, MTMR12, LOC128125822, LLGL2, TMEM184B, CHD2, TRIM11, SRF, BUB1, KMT2C, SEL1L, PKM, SRSF6, DDB1, GGA1, TCERG1, ZNF592, ATP5F1A, PIN1, PTBP1, RTL6, TMEM101,
AMMECR1L, AP2B1, NHP2, DDX24, PTPN3, FOXK1, PIM2, SETD1A, TARS1, SCFD1, TTC8, VMA12, CNP, SNX19, PPP1R10, CSF1, P3H4, AFDN, TGFBR1, ISY1-RAB43, FGD6, MID1IP1, CHD4, DPYSL2, P2RX6,
RHOC, IPPK, RICTOR, TUBA4A, NUCKS1, PNPLA8, CIC, SLC2A1, RAB22A, RSKR, IL1B, EIF4G1, SDF4, RCC1, NPC2, ARK2N, SNRNP200, DIAPH1, PEG10, CELF1, FNBP1, UTP3, FBXW2, MLX, COX6B1,
TMC6, ITGAV, LRRC8A, PIM1, LMNA, CSF3, NFE2L1, B4GALNT1, FBXO41, TMBIM6, ARCN1, EGR1, UQCRHL, LASP1, AGO2, PALM, HNRNPD, SEC24D, CHERP, PDLIM7, YLPM1, TMEM109, LMO7, SLC38A7, NARF,
B3GNT7, DQX1, ZFAND5, TMEM184A, TNFAIP1, GALNT5, DHX30, RAD54L2, FXR2, BAZ1B, ZNF689, MMS19, THAP12, EIF5A, MLLT1, CCDC85C, FASN, NFX1, LSM1, SNRPA, DAB2IP, ZBTB21, CABLES1, DDX5, ACTR3,
ZNF24, SHCBP1, MAPK1, TNKS, AHNAK, ZBTB4, MPRIP, LDLRAD3, PGD, RNF34, MICALL1, TOMM34, SUCO, FAR1, CTNNA1, IQSEC1, MYH9, ATP5MJ, NR3C1, PPP1R9B, PSMA7, EPC2, ATG2A, GNB2, TSPO,
EFNA5, FBRS, INF2, ERBB2, PCSK5, TMEM39A, MED13, IGSF8, ADM2, KCNK5, FZD4, SEMA4B, RERE, DPP9, WDR5, CUEDC1, PTK2, PKD2, ARPC5, MLEC, ATG4D, HSPA5, RNF126, HPS5, DLG3,
NSD1, UPF1, PDE12, DYNC1LI2, GIT1, TALDO1, WBP11, VPS18, RCAN3, EEF2, CAMK2G, MDFI, HNRNPUL1, PSMD3, MBIP, CAPNS1, TRMT1, SMC1A, TXLNG, KANSL1, GIGYF1, SRRT, RPL10A, ZC3H7B, SEMA6A,
STMP1, COPS5, SREBF2, HOXB13, DENND5A, MAP4, GNAI2, TACC2, SOCS7, TMCC2, BAHCC1, TRAF3, PHF12, ASAP2, VANGL1, USPL1, RAB11A, MYO19, FGFR1, FBXO46, VTA1, HDLBP, PPP4R1, CNPPD1, USF1,
BAIAP2L1, E2F4, TKT, ERF, FZD5, CTNNAL1, MAD2L1BP, LY6G5B, ASH1L, ZNF787, LRRFIP1, KIF1B, AIP, KLF16, TBC1D10B, RPL36, SLC45A3, MRPL17, SNRPB, COG4, TRAPPC4, ZFHX3, ATXN7-1, ADNP, PABPC1,
REXO1, KHSRP, NFAT5, SLC38A10, DCTN1, COASY, TRIM62, WASF2, RPF1, SKI, PIGO, ZBTB10, HOXA9, AVL9, USP1, CSNK1E, SLC25A1, SUN2, RXRB, GOLGA2, TMED5, AHNAK2, GATC, SMG1, KIF1C,
PTPRU, KMT2B, ZNF367, ZDHHC5, ITPR3, SLC25A23, PATL1, NABP2, INKA2, SMAD3, RTL8C, CCDC80, MATR3, SPEN, MON1B, FOXA1, PPP2R2D, SERTAD2, PTBP3, TXNDC5, RNF43, HNF1B, CPNE1, HS3ST1, TEX10,
WIPF2, TSC1, RBM19, ZBTB7B, TOMM20, SFMBT2, MLXIP, TRERF1, GAA, NCLN, USP54, JMJD4, SELENON, PFKFB3, VIRMA, RIOX1, PSMB5, GBF1, PRKD2, PHC2, NFATC3, LSR, CASTOR2, CBX6, ZXDA,
SRRM2, LATS2, DROSHA, SF3B1, USP2, ZC3H12C, RNF181, SLCO2A1, KIF5B, REPIN1, SEPTIN11, SIMC1, PRRC2B, RTN3, TMEM260, SDHC, ACLY, SEL1L3, CAVIN1, MEGF8, SQLE, DOCK10, METTL3, GCN1, ACVR2B,
TMEM203, VCL, NKAP, SPATA2, KHNYN, POLE, VPS26C, UNC45A, ESYT2, PABIR1, USP3, ZHX3, PKD1, NIBAN2, HELZ, CLEC16A, NAB2, ITGA3, ENTREP3, LRFN3, TESK1, RRP12, MT-CYB, PRPS1, ZBED6,
ATP2A2, GTPBP1, TONSL, EPHB4, LGALS3BP, ATP2A1, ABCF2, TUBA1B, PLAU, AKAP8L, WIZ, APLP2, RC3H1, CYB5R3, INTS1, SMG6, RACK1, MBTPS1, SETD2, POLR1A, GAS2L1, SIRT2, TPM2, FBXL18, PARD3,
R3HDM4, ACOT7, CDK10, SLC25A13, GNB1, VCP, SMARCC2, PAK4, STXBP2, RNH1, LTA4H, UBAP2L, SYMPK, RAB34, CDC37, BRWD1, TCF3, CHMP4B, PRCC, THRAP3, SYNGR1, CORO1C, DNM2, FST, MAP2K7,
SRSF1, TRA2B, HCFC1, CSNK2A2, TTYH3, PRRC1, DHCR7, DPYSL3, EIF3D, SUGP2, ABL1, S100A9, CELSR1, MED13L, NPTN, MTUS1, NOP14, EXOSC8, RELA, SF3B4, NDUFA10, TRNP1, HNRNPC, TRIP10, EIF2D,
YEATS2, KIF18B, TNRC18, TASOR2, SETDB1, TUBA1A, HIPK2, FOXO4, RPL18, CDK2, KANSL3, TLE3, CDK17, NUDT5, TJAP1, CAPRIN1, ABCC5, MFGE8, SQSTM1, PSMC2, UFD1, GNA11, GPRIN1, LCOR, ATN1,
PITPNM3, LTBR, GIGYF2, NCOR2, RARA, CC2D1A, MEF2D, CAPN2, ANKRD40, PRKDC, LAMC1, CHPF2, IPO13, MMP24OS, RHOA, EHBP1L1, PLXNB2, NOL10, NHSL3, AKT1, SLC38A1, MTPN, EXTL3, TOR1AIP2, POLRMT,
TIMM17A, RAB1B, RAB3GAP1, MARK4, SPTBN1, TGM2, TRAF4, HM13, GRN, MSL1, RPL37, GGA3, ZFP36, GSR, DYRK1A, CLK2, ATXN7L3, TNRC6A, FRMD4A, CKB, ITPK1, COL6A1, MRPL48, GPBP1L1, TBC1D10A,
HEMK1, ATP6V1B2, NACA, AP1S1, PRPF8, GBA1, NUP210, CHD5, KLHL21, NIPSNAP2, SLC9A3, GATAD2B, NPLOC4, NTSR1, TNRC6B, ACTB, MAP3K12, PLEC, PTPN11, APOL6, EXOC8, H2BC21, BYSL, MED24, NEURL4,
GNS, FAM20C, SCD, PCBP4, UNC79, ZDHHC7, MFAP3, STIP1, CDC16, CDKN1A, PRDX4, MED1, POLR2A, TMEM259, KCTD1, C19orf53, SS18, CLTC, DNAJC14, CAPG, PPP1R14B, TMEM79, TAGLN2, RBM10, PPAN-P2RY11,
STARD3, CYP2C18, EPHA2, TMEM201, LEO1, ZFP36L1, INSR, ADAM10, TRIM38, TRIM28, SREBF1, FOXA3, CLK3, BICDL1, ARPP19, HR, LAMA5, MEN1, SUPT7L, TLE5, SERPINH1, RBFA, CBL, UHRF1, KMT2D,
MRPL19, ZNF768, WDR33, PTPN21, USP8, MYOF, MUC3A, FOXJ3, TCF20, IER5L, LUC7L3, AGO1, ZNFX1, DCAF10, ATG9A, KIAA1549, NBAS, KDM6B, LIF, RAPGEF1, ATOSB, PIEZO1, ATOSA, PEA15, MKNK1,
PSENEN, EPOR, UNC93B1, MMP24, SNRNP70, MCL1, SLC25A28, KPNA6, ONECUT3, VEZT, LIMK1, PLXND1, ITPKB, AP5B1, SAMD4B, RGMA, CREB5, NR1D2, TAOK1, FCGBP, TMEM248, MGAT5B, PURB, GOLM1, NR2F2,
SRPK1, CNOT12, SHMT2, RUSC2, SRCAP, COX16, DDX10, ITGB4, KARS1, NRM, GSE1, RBM14, MYH10, SETD7, IGSF9, SMG7, BRD3, MAST3, CACNB3, ACTG1, SRC, LARP1, SETD1B, ERLIN2, GOLGA5,
CD2BP2, PNPLA2, DBN1, NMRAL1, ZKSCAN1, ENAH, DNMT1, YTHDF2, PPP5C, MGAT4B, EEF1A2, SLC7A1, MED14, TBL3, SCARB1, RAB3B, MAP3K9, MTHFD1, ECPAS, NAA10, CSK, FOS, ANXA1, NF1, PLEKHM2,
PHLDB1, PTGES, TSR1, PLAAT3, SEC16A, TOB2, ELFN2, TRAPPC10, CAPRIN2, ZNF574, DLG5, CREBBP, HNRNPL, TRAFD1, KCNQ2, TAB2, SLC41A1, WDFY3, KRT19, KLHL36, BSG, NAGS, NRP1, SMARCA1, MTMR4,
SYNCRIP, DHCR24, ILF3, SEC61A1, CDH3, VCPIP1, NECTIN2, SOD2, FAM53C, BCAS3, CUL9, ELK3, MYO5B, FYN, BCL9L, CALM2, MCM6, DUSP22, POR, ATG12, TLN1, THOC6, ARHGEF1, HSPG2, KIF15,
PANX2, PLCB3, ITCH, CDK12, PMM2, PIP5K1C, EP400, ENSG00000270299, CASP4, ZNF263, TUT1, ZNF771, KATNA1, ACTN4, FDPS, PEX26, PROSER3, PANK4, NR1D1, HDHD2, ARID2, CDCA8, DDR1, ATF4, MYO18A,
CELSR2, ZBTB40, ZNF281, GJC1, DHX38, UBE4A, ANTXR1, LDHB, LTBP4, PI4K2A, CLDN7, RABL6, SH2B3, HDGF, DDX54, PLOD2, AFAP1, ARAP3, ZBTB5, ITGB1, PAGR1, AAAS, DTX1, DRAM2, VCF1,
PRR12, SMG5, ETF1, EIF4G2, RFX5, CDS2, ABHD12, ZNF512B, RANBP6, YKT6, ZXDC, ZNF646, CDC34, PLEKHG6, RHOG, NUP85, POLR2D, TGFBR3, SDC4, MTF1, ARHGAP23, CBLB, MAP3K10, GRK2, GANAB,
JUP, SLCO4A1, LMNB2, PROSER1, GPS2, DOCK5, RCOR1, BRD2, FEM1A, ARHGEF10, LIMCH1, CHD3, KEAP1, REXO4, DYNLRB1, IRF2BPL, FHIP1B, SDE2, SLBP, LMAN2, IRS1, YOD1, ZNF358, TUBB, SEC23A,
SIK3, ADISSP, EMC8, CRK, SMOX, CS, TMEM64, PPP1R3B, CHST3, TXNRD1, F2RL1, BCL6, SEC31A, LRP10, SRSF5, MDC1, GOLGA4, DDX6, LOC112694756, RNF229, TFE3, DDX17, RBCK1, UBA6, SNRPD1,
RNF167, FBXL4, FOSL1, MAPKAP1, UBE2V2, SF1, DLST, CNOT7, DDX27, CADM1, KRT80, GATAD2A, TMED7, NCOA6, MSN, CLDN12, PDPR, NEDD4L, FBXL19, ABCF1, RBPJ, RBMS2, JKAMP, CUX1, ZDHHC3,
CD2AP, ABHD4, TIAM1, UBTF, TEAD4, ZBTB39, TNIP1, NFIC, TUBB2A, CD44, ZNF362, RPA1, ZNF513, MRTO4, EFNB2, NF2, HYPK, CARM1, LTO1, PTDSS1, RPN1, PXDN, PLBD2, SIPA1L3, MAST2,
PYGO2, CASC3, FN1, CLUH, PPRC1, SHARPIN, TMEM80, RBM38, SPATA13, CHST11, CDIP1, ANKRD52, TTC33, HSPA9, TAF5L, BUB3, RBMX2, HNRNPR, IRX3, DAG1, ENSA, TPX2, SFN, CLDN1, NCS1,
NFKB2, MARCKSL1, INTS5, SAPCD1, GPI, APEH, SIDT2, CASKIN1, PPP2R5A, SSH2, KIDINS220, LONRF1, MRC2, CFAP53, PRC1, RHBDD3, ETNK1, FLOT2, C1orf174, UBE2O, MBOAT7, MTCL2, ENSG00000254692, ATP11A, BRD8,
TTI1

Targets supported by PAR-CLIP, qCLASH (23):
CAND1, DARS1, EIF1, EWSR1, FLNA, KCTD10, METAP2, MT-ATP6, MT-CO1, MT-CO2, MT-ND3, MT-ND4, MT-ND5, PHLDA1, PSAP, QARS1, RMND5A, SON, SRSF2, STRN4, TRIM8, TUBB4B, WDR6

Targets supported by qCLASH (64):
- ADAMTS5 (ADAM metallopeptidase with thrombospondin type 1 motif 5)
- ARHGEF12 (Rho guanine nucleotide exchange factor 12)
- ASTE1 (asteroid structure-specific endonuclease 1)
- ATP6V0C (ATPase H+ transporting V0 subunit c)
- B4GALT5 (beta-1,4-galactosyltransferase 5)
- BMS1 (BMS1 ribosome biogenesis factor)
- BPTF (bromodomain PHD finger transcription factor)
- CEBPD (CCAAT enhancer binding protein delta)
- CXCL16 (C-X-C motif chemokine ligand 16)
- ENSG00000288698
- FOXE1 (forkhead box E1)
- GNL3 (G protein nucleolar 3)
- H3-5 (H3.5 histone)
- HPS3 (HPS3 biogenesis of lysosomal organelles complex 2 subunit 1)
- INTS7 (integrator complex subunit 7)
- JPH1 (junctophilin 1)
- KCNJ3 (potassium inwardly rectifying channel subfamily J member 3)
- KIF13A (kinesin family member 13A)
- KLHDC2 (kelch domain containing 2)
- LAMTOR1 (late endosomal/lysosomal adaptor, MAPK and MTOR activator 1)
- LIAS (lipoic acid synthetase)
- LIMK2 (LIM domain kinase 2)
- MMS22L (MMS22 like, DNA repair protein)
- MSL2 (MSL complex subunit 2)
- NOL4L (nucleolar protein 4 like)
- NSMAF (neutral sphingomyelinase activation associated factor)
- NUTM2D (NUT family member 2D)
- OCEL1 (occludin/ELL domain containing 1)
- OTUB1 (OTU deubiquitinase, ubiquitin aldehyde binding 1)
- OVCH2 (ovochymase 2)
- PLEKHA7 (pleckstrin homology domain containing A7)
- PSMD13 (proteasome 26S subunit, non-ATPase 13)
- QKI (QKI, KH domain containing RNA binding)
- RANBP1 (RAN binding protein 1)
- RPIA (ribose 5-phosphate isomerase A)
- RPS18 (ribosomal protein S18)
- RPS6KA3 (ribosomal protein S6 kinase A3)
- SAE1 (SUMO1 activating enzyme subunit 1)
- SF3A3 (splicing factor 3a subunit 3)
- SIK2 (salt inducible kinase 2)
- SLC36A4 (solute carrier family 36 member 4)
- SMC2 (structural maintenance of chromosomes 2)
- SNU13 (small nuclear ribonucleoprotein 13)
- SRP68 (signal recognition particle 68)
- SSH1 (slingshot protein phosphatase 1)
- STARD13 (StAR related lipid transfer domain containing 13)
- STK35 (serine/threonine kinase 35)
- TNS3 (tensin 3)
- TRIM35 (tripartite motif containing 35)
- TRIM44 (TRIM family member 44)
- UNK (unk zinc finger)
- USP13 (ubiquitin specific peptidase 13)
- YIPF2 (Yip1 domain family member 2)
- ZNF141 (zinc finger protein 141)
- ZNF212 (zinc finger protein 212)
- ZNF267 (zinc finger protein 267)
- ZNF431 (zinc finger protein 431)
- ZNF626 (zinc finger protein 626)
- ZNF670 (zinc finger protein 670)
- ZNF738 (zinc finger protein 738)
- ZNF791 (zinc finger protein 791)
- ZNF792 (zinc finger protein 792)
- ZNF85 (zinc finger protein 85)
- ZNF99 (zinc finger protein 99)
